somatic stem cell division (GO:0048103)
Homo sapiens, miEAA, GO Annotations indirect mature

microRNAs (79):
- hsa-miR-6756-3p
- hsa-miR-335-5p
- hsa-miR-101-3p
- hsa-miR-516a-3p
- hsa-miR-942-3p
- hsa-miR-7162-5p
- hsa-miR-6504-3p
- hsa-miR-181a-5p
- hsa-miR-378b
- hsa-miR-23b-5p
- hsa-miR-921
- hsa-miR-3674
- hsa-miR-4704-3p
- hsa-miR-558
- hsa-miR-582-5p
- hsa-miR-631
- hsa-miR-4446-5p
- hsa-miR-422a
- hsa-miR-3174
- hsa-miR-671-5p
- hsa-miR-141-3p
- hsa-miR-4487
- hsa-miR-6826-3p
- hsa-miR-181d-5p
- hsa-miR-378a-3p
- hsa-miR-200a-3p
- hsa-miR-124-3p
- hsa-miR-375-3p
- hsa-miR-510-3p
- hsa-miR-142-3p
- hsa-miR-378c
- hsa-miR-186-5p
- hsa-miR-6752-3p
- hsa-miR-1277-5p
- hsa-miR-3690
- hsa-miR-144-3p
- hsa-miR-142-5p
- hsa-miR-8058
- hsa-miR-21-5p
- hsa-miR-4717-3p
- hsa-miR-18a-5p
- hsa-miR-2355-5p
- hsa-miR-4778-5p
- hsa-miR-7113-3p
- hsa-miR-656-3p
- hsa-miR-199a-5p
- hsa-miR-378i
- hsa-miR-6749-3p
- hsa-miR-378h
- hsa-miR-619-3p
- hsa-miR-148a-3p
- hsa-miR-378e
- hsa-miR-29b-3p
- hsa-miR-137-3p
- hsa-miR-23a-5p
- hsa-miR-516b-3p
- hsa-miR-27b-3p
- hsa-miR-378d
- hsa-miR-3160-3p
- hsa-miR-3679-3p
- hsa-miR-27a-3p
- hsa-miR-6832-3p
- hsa-miR-5589-3p
- hsa-miR-4781-5p
- hsa-miR-6073
- hsa-miR-5009-5p
- hsa-miR-193a-3p
- hsa-miR-6792-3p
- hsa-miR-4691-5p
- hsa-miR-6793-3p
- hsa-miR-378f
- hsa-miR-153-5p
- hsa-miR-3661
- hsa-miR-181c-5p
- hsa-miR-33a-3p
- hsa-miR-145-3p
- hsa-miR-145-5p
- hsa-miR-421
- hsa-miR-181b-5p
